Organism: Macaca mulatta
Source: Gene Ontology annotations
Aspect: molecular function
Evidence codes: IEA electronic annotation

Genes annotated directly (1):
- STRAP (serine/threonine kinase receptor associated protein): enables, IEA

GO term: U2 snRNP binding
Binding to a U2 small nuclear ribonucleoprotein particle.
Identifier: GO:1990447
Parent terms: is a snRNP binding
